# gamma-tubulin complex (GO:0000930)

Organism: Mus musculus
Source: miEAA, GO Annotations indirect mature

microRNAs (29):
mmu-miR-431-5p, mmu-miR-709, mmu-miR-301b-3p, mmu-miR-1194, mmu-miR-665-3p, mmu-miR-1195, mmu-miR-139-5p, mmu-miR-339-5p, mmu-miR-876-5p, mmu-miR-3089-5p, mmu-miR-706, mmu-miR-1199-5p, mmu-miR-694, mmu-miR-5135, mmu-miR-290a-5p, mmu-miR-1896, mmu-miR-9-5p, mmu-miR-669e-5p, mmu-miR-759, mmu-miR-1912-3p, mmu-miR-298-5p, mmu-miR-425-5p, mmu-miR-363-5p, mmu-miR-10b-5p, mmu-miR-10a-5p,
mmu-miR-3082-5p, mmu-miR-340-5p, mmu-miR-292a-5p, mmu-miR-804
